Organism: Saccharomyces cerevisiae S288C
Source: Alliance of Genome Resources disease annotations
Evidence codes: IEA electronic annotation

Associated genes (1):
- STE24 (zinc metalloprotease): implicated via orthology, IEA based on Zmpste24 (Mmu)

Disease: familial partial lipodystrophy
A partial lipodystrophy characterized by abnormal subcutaneous adipose tissue distribution beginning in late childhood or early adult life.
Identifier: DOID:0050440
Synonyms: familial partial lipodystrophies; Koberling Dunnigan Syndrome; reverse partial lipodystrophies; reverse partial lipodystrophy
Parent terms: is a partial lipodystrophy
